# Seckel syndrome 9

Organism: Drosophila melanogaster
Source: Alliance of Genome Resources disease annotations
Evidence codes: IEA electronic annotation

A Seckel syndrome that has material basis in homozygous mutation in the TRAIP gene on chromosome 3p21.

Associated genes (1):
- nopo (no poles): implicated, CEA (nopo<Exc142>|TI{TI}nopo<Δ>) PMID:35297981; CEA (P{UASp-nopoI8D.A10E..EGFP}unspecified) PMID:35297981; CEA (P{UASp-nopo.173-435.EGFP}unspecified) PMID:35297981; 5 more | implicated via orthology, IEA based on TRAIP (Hsa)

Identifier: DOID:0070005
Synonyms: SCKL9
Parent terms: is a Seckel syndrome
